Organism: Homo sapiens
Source: ChEA3 tissue library, colon
Content: genes co-expressed with the factor in samples of this tissue

Co-expressed genes (300):
SLC12A2, VWA2, CD46, LGR5, ALDH1B1, TGFBI, RUBCNL, CYP4X1, NEBL, RASSF10, MGAT5, SNTB1, SMOC2, MACC1, RNF43, USP9YP35, AQP5, PPM1H, MTND1P33, RP11-293D9.2, RP11-89M20.1, RP11-716D19.1, ETS2, GRM8, ACP4,
EPHB3, LHFPL7, CDCA7, KCNN4, TRAV37, TRAF5, H3C12, ITPR2, PGBD4P5, CADPS, TRIM2, RP11-552J9.14, HES6, H3C13, CRLS1, RP4-581F12.1, H2BC8, DMRTA2, PGAP1, H1-5, RP1-85D24.2, H1-3, ZDHHC20, CLDN2, CTA-444M12.3,
RP11-810K23.6, HMGN1, OFD1P12Y, MEST, TMEM63A, RP11-73E17.3, ENC1, CHDH, SNRPGP12, CDK6, MSI2, SOX4, H3C11, RAB15, VTCN1, KCNH8, KLK3, UBL5P4, CEMIP, H2AC8, ISM2, DEFB128, KIF5B, H4C14, CTNNB1,
GALNT6, MLEC, GGH, H2AC14, OXGR1, FANCF, ANGEL1, DUX4L1, DUX4L2, DUX4L3, DUX4L5, DUX4L6, SH3BP4, RPL5P2, NKD1, TTC19, EPHB2, RP11-396C23.3, AC008759.1, PLA2G2E, DUX4L7, WASF1P1, LEFTY1, PERP, RP11-69A21.2,
RHOBTB3, AMOT, LRP11, RPL39P6, SAR1AP4, DHFR, AC007064.29, SULT1C3, GPSM2, SETD6P1, ASCL5, EPDR1, XKRX, REPIN1, EDDM3CP, RP11-182J1.11, FGF20, H2AC15, POU5F1P2, URI1, FOXA2, TTC12, DADB-110M10.7, XXBAC-BPG32J3.19, H2AC4,
AC073072.1, H2BC10, SRPK1, CCDC183, LGR6, EML2, PCMTD2, HSBP1P1, GMCL1P2, CBY2, INHBB, H4C13, RP4-700A9.1, RPL35, RP11-521F1.1, RP11-686D22.2, ATP6V1G1P3, RMI2, FOXQ1, H2AC16, LY6G6D, OBP2B, SET, PATJ, MYO10,
AC004022.8, TBX3, NXF2B, RP11-1017G21.3, BEX5, HSPD1P21, H4C4, EEPD1, AL137164.1, TBL2, TDRD5, POFUT1, ECEL1P1, IQGAP3, PTBP3, NFE2L3, DACH1, ANKS6, EVX1, H2BC14, SLC25A10, H3C15, H3C14, AC119403.1, THEM6,
TBC1D16, LSM5, NXF2, CA8, H4C16, FERMT1, KREMEN1, RPL7, IBSP, AP1S1, FOLR1, GJB1, SKP2, ARHGAP8, TTI1, NOXO1, ACTR1B, IGSF8, ANKRD30BL, FGGY, BRCA1, DUT, GOT2, SAMD5, RP11-315O8.1,
RPL18, RP11-460N20.3, HJURP, IRF2BP2, SLCO1B3, PLEKHG4, LFNG, ACTL10, TMPRSS13, H4C11, CXADR, H2BC26, TOP2A, TLCD1, FOXI1, TRMT6, H4C1, ECT2, AMACR, GTF2IRD1, ZWILCH, SESN1, PARS2, SINHCAF, NKD2,
PLCB4, H2AC20, ASPSCR1, ACBD5, CTD-2008O4.1, UBAC2, RP11-224O19.5, DLX5, RP11-56H7.2, OXLD1, ENTPD6, NETO2, DLX6, CRNKL1, CNNM3, ILF2P2, CERS6, PDZD8, ARFRP1, ERLIN2, CEP72, GAGE12H, TMEM123, RP11-476I15.5, PRKDC,
AAMP, CTB-159G17.4, LRRC47, AC074338.5, WDR77, CDK2AP2P3, CHRM3, TSNARE1, MRPS26, COLGALT2, SP5, SMARCD2, DTYMK, SCGB1D2, LINC03040, TMEM33, TNS4, RP11-460N11.2, PRPS2, H2AC21, GLRX3, CALML3, PYCR3, AZIN1, LHX1,
MACROH2A1, CARNMT1, PRSS3P4, RP11-111K18.1, RPS3, GTF3A, CRIPTO, XPO4, HMGB1, HSPA14, NAXE, CLNS1A, RPS29P22, UBA3, H3C4, GALNT4, NUP155, CDCA4P4, SLC35D3, EIF2S3, CEP250, EFNA4, RP11-299J3.6, PATZ1, UBE2D3P3

Transcription factor: ASCL2 (achaete-scute family bHLH transcription factor 2)
